# Fibroma

Organism: Homo sapiens
Source: Enrichr library Jensen DISEASES
Set type: genes associated with a disease
Resource: http://diseases.jensenlab.org/

Genes (13):
AKTIP, CALB2, CALD1, CD34, CLEC2A, CNTROB, COL12A1, ERCC6, HACD1, MACF1, ODAM, PTCH1, TNC
